Organism: Homo sapiens
Source: Harmonizome dataset WikiPathways Pathways 2014
Set type: pathway

Genes (16):
RIMS1, STX1A, SLC5A7, SLC18A2, CHAT, SYT1, RAB3A, CPLX1, SLC22A2, MAOA, SNAP25, VAMP2, SLC18A3, SLC17A7, UNC13B, SLC38A2

Gene set: Neurotransmitter Release Cycle(Homo sapiens)
